Organism: Bos taurus
Source: Gene Ontology annotations
Aspect: molecular function
Evidence codes: IBA biological aspect of ancestor; IEA electronic annotation; IMP mutant phenotype; ISS sequence or structural similarity

Genes annotated directly (6):
- ITPR1 (inositol 1,4,5-trisphosphate receptor type 1): enables, ISS; IBA
- SNX5 (sorting nexin 5): enables, IEA; ISS; IBA
- SNX1 (sorting nexin 1): enables, IEA; IBA; ISS
- ITPR2 (inositol 1,4,5-trisphosphate receptor type 2): enables, IBA; IEA
- ITPR3 (inositol 1,4,5-trisphosphate receptor type 3): enables, IBA; IEA
- ARRB2 (arrestin beta 2): enables, IMP PMID:10022830

Genes annotated directly: enables, IEA (69):
- FCHO2 (FCH and mu domain containing endocytic adaptor 2)
- EXOC8 (exocyst complex component 8)
- SNX6 (sorting nexin 6)
- APPL2 (adaptor protein, phosphotyrosine interacting with PH domain and leucine zipper 2)
- DOK7 (docking protein 7)
- SNX12 (sorting nexin 12)
- SNX15 (sorting nexin 15)
- PIK3C2G (phosphatidylinositol-4-phosphate 3-kinase catalytic subunit type 2 gamma)
- NOXO1 (NADPH oxidase organizer 1)
- TLN1 (talin 1)
- SNX9 (sorting nexin 9)
- PIK3C2A (phosphatidylinositol-4-phosphate 3-kinase catalytic subunit type 2 alpha)
- STAM (signal transducing adaptor molecule)
- SNX22 (sorting nexin 22)
- SNX7 (sorting nexin 7)
- SGK3 (serum/glucocorticoid regulated kinase family member 3)
- RAG2 (recombination activating 2)
- STAM2 (signal transducing adaptor molecule 2)
- MCF2L (MCF.2 cell line derived transforming sequence like)
- MITD1 (microtubule interacting and trafficking domain containing 1)
- SH3PXD2A (SH3 and PX domains 2A)
- ZCCHC14 (zinc finger CCHC-type containing 14)
- TOM1L1 (target of myb1 like 1 membrane trafficking protein)
- SNX3 (sorting nexin 3)
- SNX25 (sorting nexin 25)
- SNX10 (sorting nexin 10)
- KIF16B (kinesin family member 16B)
- ZCCHC2 (zinc finger CCHC-type containing 2)
- HGS (hepatocyte growth factor-regulated tyrosine kinase substrate)
- NCF4 (neutrophil cytosolic factor 4)
- SNX11 (sorting nexin 11)
- GGA1 (golgi associated, gamma adaptin ear containing, ARF binding protein 1)
- PXDC1 (PX domain containing 1)
- SNX13 (sorting nexin 13)
- TOM1 (target of myb1 membrane trafficking protein)
- RPS6KC1 (ribosomal protein S6 kinase C1)
- PIK3C2B (phosphatidylinositol-4-phosphate 3-kinase catalytic subunit type 2 beta)
- TULP3 (TUB like protein 3)
- GGA2 (golgi associated, gamma adaptin ear containing, ARF binding protein 2)
- GRAMD2A (GRAM domain containing 2A)
- PHF12 (PHD finger protein 12)
- SNX31 (sorting nexin 31)
- SNX20 (sorting nexin 20)
- SLC9A3 (solute carrier family 9 member A3)
- PLD1 (phospholipase D1)
- ARHGAP32 (Rho GTPase activating protein 32)
- WDPCP (WD repeat containing planar cell polarity effector)
- SNX29 (sorting nexin 29)
- BCAS3 (BCAS3 microtubule associated cell migration factor)
- SNX18 (sorting nexin 18)
- GGA3 (golgi associated, gamma adaptin ear containing, ARF binding protein 3)
- SNX21 (sorting nexin family member 21)
- NISCH (nischarin)
- MREG (melanoregulin)
- HS1BP3 (HCLS1 binding protein 3)
- TOM1L2 (target of myb1 like 2 membrane trafficking protein)
- SNX30 (sorting nexin family member 30)
- ARHGAP33 (Rho GTPase activating protein 33)
- PXK (PX domain containing serine/threonine kinase like)
- SH3PXD2B (SH3 and PX domains 2B)
- PITPNC1
- SNX27 (sorting nexin 27)
- CCDC88A (coiled-coil domain containing 88A)
- SNX24 (sorting nexin 24)
- SNX14 (sorting nexin 14)
- PLD2 (phospholipase D2)
- A0AAA9S9T4
- SNX16 (sorting nexin 16)
- MTERF4 (mitochondrial transcription termination factor 4)

Genes annotated directly: enables, IBA (4):
- PARD3 (par-3 family cell polarity regulator)
- PITPNA
- PITPNB
- PITPNM1

Genes annotated directly: enables, IEA; ISS (5):
- INTU (inturned planar cell polarity protein)
- SNX8 (sorting nexin 8)
- SNX4 (sorting nexin 4)
- SNX17 (sorting nexin 17)
- NCF1 (neutrophil cytosolic factor 1)

Genes annotated directly: enables, IEA; IBA (5):
- F1ML34
- SH3YL1 (SH3 and SYLF domain containing 1)
- SNX19 (sorting nexin 19)
- SNX2 (sorting nexin 2)
- SNX33 (sorting nexin 33)

Genes annotated directly: enables, ISS (4):
- GRB7 (growth factor receptor bound protein 7)
- MTM1 (myotubularin 1)
- SEPTIN12 (septin 12)
- SFTPD (surfactant protein D)

GO term: phosphatidylinositol binding
Binding to an inositol-containing glycerophospholipid, i.e. phosphatidylinositol (PtdIns) and its phosphorylated derivatives.
Identifier: GO:0035091
Synonyms: phosphoinositide binding
Parent terms: is a anion binding
